Organism: Homo sapiens
Source: Harmonizome dataset COMPARTMENTS Curated Protein Localization Evidence Scores
Set type: cellular component
Association: protein-cellular component associations by integrating evidence from manual literature curation
Measurement: association by literature curation

Genes (63):
- APH1A (aph-1A gamma-secretase subunit)
- GOLGA2 (golgin A2)
- NECAB3 (N-terminal EF-hand calcium binding protein 3)
- PSENEN (presenilin enhancer, gamma-secretase subunit)
- GOLIM4 (golgi integral membrane protein 4)
- NCS1 (neuronal calcium sensor 1)
- GALNT1 (polypeptide N-acetylgalactosaminyltransferase 1)
- SGMS1 (sphingomyelin synthase 1)
- B3GALT6 (beta-1,3-galactosyltransferase 6)
- FUT1 (fucosyltransferase 1 (H blood group))
- FUT3 (fucosyltransferase 3 (Lewis blood group))
- GOLGA3 (golgin A3)
- GOLGA5 (golgin A5)
- PITPNM1 (phosphatidylinositol transfer protein membrane associated 1)
- YIPF5 (Yip1 domain family member 5)
- RAB30 (RAB30, member RAS oncogene family)
- ABO (ABO, alpha 1-3-N-acetylgalactosaminyltransferase and alpha 1-3-galactosyltransferase)
- HID1 (HID1 domain containing)
- ST3GAL4 (ST3 beta-galactoside alpha-2,3-sialyltransferase 4)
- ST3GAL1 (ST3 beta-galactoside alpha-2,3-sialyltransferase 1)
- ST3GAL3 (ST3 beta-galactoside alpha-2,3-sialyltransferase 3)
- GOLPH3 (golgi phosphoprotein 3)
- B4GALT6 (beta-1,4-galactosyltransferase 6)
- ARAP1 (ArfGAP with RhoGAP domain, ankyrin repeat and PH domain 1)
- FUT4 (fucosyltransferase 4)
- FUT5 (fucosyltransferase 5)
- FUT6 (fucosyltransferase 6)
- ST6GAL1 (ST6 beta-galactoside alpha-2,6-sialyltransferase 1)
- TMED2 (transmembrane p24 trafficking protein 2)
- GCNT1 (glucosaminyl (N-acetyl) transferase 1)
- HACE1 (HECT domain and ankyrin repeat containing E3 ubiquitin protein ligase 1)
- ASAP2 (ArfGAP with SH3 domain, ankyrin repeat and PH domain 2)
- FUT2 (fucosyltransferase 2 (H blood group))
- GPHRA (golgi pH regulator A)
- GPHRB (golgi pH regulator B)
- B4GALT1 (beta-1,4-galactosyltransferase 1)
- B4GALT5 (beta-1,4-galactosyltransferase 5)
- FUT7 (fucosyltransferase 7)
- B4GALT7 (beta-1,4-galactosyltransferase 7)
- B4GALT3 (beta-1,4-galactosyltransferase 3)
- B4GALT2 (beta-1,4-galactosyltransferase 2)
- B4GALT4 (beta-1,4-galactosyltransferase 4)
- HLA-A (major histocompatibility complex, class I, A)
- GGTA1P
- SORL1 (sortilin related receptor 1)
- TMEM59 (transmembrane protein 59)
- ATL1 (atlastin GTPase 1)
- LLGL1 (LLGL scribble cell polarity complex component 1)
- AP4M1 (adaptor related protein complex 4 subunit mu 1)
- RAB34 (RAB34, member RAS oncogene family)
- CSGALNACT2 (chondroitin sulfate N-acetylgalactosaminyltransferase 2)
- CSGALNACT1 (chondroitin sulfate N-acetylgalactosaminyltransferase 1)
- SMPD3 (sphingomyelin phosphodiesterase 3)
- CIT (citron rho-interacting serine/threonine kinase)
- CHPF (chondroitin polymerizing factor)
- FUT8 (fucosyltransferase 8)
- B4GALNT3 (beta-1,4-N-acetyl-galactosaminyltransferase 3)
- ACP3 (acid phosphatase 3)
- CHPF2 (chondroitin polymerizing factor 2)
- CHSY3 (chondroitin sulfate synthase 3)
- B4GALNT4 (beta-1,4-N-acetyl-galactosaminyltransferase 4)
- BET1 (Bet1 golgi vesicular membrane trafficking protein)
- CHSY1 (chondroitin sulfate synthase 1)

Gene set: golgi cisterna
Any of the thin, flattened membrane-bounded compartments that form the central portion of the Golgi complex. (Gene Ontology, GO_0031985)
